Organism: Gallus gallus
Source: Gene Ontology annotations
Aspect: biological process
Evidence codes: IEA electronic annotation

Genes annotated directly (1):
- ECE1 (endothelin converting enzyme 1): involved in, IEA

GO term: calcitonin catabolic process
The chemical reactions and pathways resulting in the breakdown of the peptide calcitonin.
Identifier: GO:0010816
Parent terms: is a hormone catabolic process
